orofaciodigital syndrome IX
Rattus norvegicus, Rat Genome Database disease ontology annotations

An orofaciodigital syndrome that is characterized by highly arched palate with bifid tongue, harmartomatous tongue, hypertelorism, telecanthus, strabismus, bifid nasal tip, short stature, bifid halluces, forked metatarsal, polydactyly, mild intellectual deficit and specific retinal abnormalities, and has material basis in autosomal recessive inheritance.

Identifier: DOID:0060382
Synonyms: OFD9; OFDS IX; oral-facial-digital syndrome 9; oral facial digital syndrome, type IX; oral-facial-digital syndrome with retinal abnormalities; orofaciodigital syndrome 9
Parent terms: is a autosomal recessive disease; is a orofaciodigital syndrome; is a Genetic Skin Diseases
Evidence codes: ISO sequence orthology

Genes annotated directly (2):
- Sclt1 (sodium channel and clathrin linker 1): ISO from ClinVar
- Tbc1d32 (TBC1 domain family, member 32): ISO from OMIM; ISO from ClinVar PMID:17576681
